Organism: Candida albicans SC5314
Source: Gene Ontology annotations
Aspect: molecular function
Evidence codes: NAS non-traceable author statement

Genes annotated directly (1):
- UGA4 (Uga4p): enables, NAS PMID:14617156

GO term: gamma-aminobutyric acid:proton symporter activity
Enables the transfer of a solute or solutes from one side of a membrane to the other according to the reaction: gamma-aminobutyric acid(out) + H+(out) = gamma-aminobutyric acid(in) + H+(in).
Identifier: GO:0015495
Synonyms: 4-aminobutanoate:hydrogen symporter activity; 4-aminobutanoate:proton symporter activity; 4-aminobutyrate:hydrogen symporter activity; 4-aminobutyrate:proton symporter activity; GABA:hydrogen symporter activity; GABA:proton symporter activity
Parent terms: is a amino acid:proton symporter activity; is a gamma-aminobutyric acid transmembrane transporter activity; is a secondary active monocarboxylate transmembrane transporter activity
